aortic smooth muscle
Homo sapiens, Harmonizome dataset TISSUES Text-mining Tissue Protein Expression Evidence Scores

Set type: tissue
Association: protein-tissue associations from automated text-mining of biomedical literature
Measurement: association by text-mining

Genes (654):
PDGFB, ELN, NPPA, EDN1, JUN, IL1B, FN1, MMP2, FGF2, GUCY2C, MYH11, NPR1, B3GALT4, CALD1, DECR1, MMP9, AKT1, MAPK3, IGF1, TGFB1, APOE, F2R, NOX1, EDNRA, MYOCD,
DNAH8, MYL6, PSMC6, LOX, FOS, SPP1, KNG1, SRC, MYLK, CALM3, CALM2, CALM1, TAGLN, KCNMA1, HMOX1, MAPK14, SOD2, TNF, VCL, CCND1, ARB2A, P2RY2, NPPC, INS, PDGFA,
PPARG, NOX4, PXN, HBEGF, BDKRB1, SLC8A1, CAT, SERPINE1, CCL2, CDK2, PTGIR, MAPK8, MGAM, F3, FGF1, AAAS, NOS3, CDK4, TPM1, PTGS2, CXCL16, CSN3, PCNA, SRF, SMPD2,
ATP2A2, TRPC6, EGR1, MYL12A, MAPK7, PPP1R12A, BGN, THBS1, PRKG1, IGF1R, HYLS1, TIMP2, NOS2, PPP1R14A, CNN1, TBXA2R, RAC3, PPARA, KCNJ8, RAC1, PLG, KCNQ5, PTHLH, CDKN1A, HMGCR,
ESR1, PTPN1, PLN, CASP3, PDGFRB, TIMP1, ADCY2, PLA2G1B, AKR1B1, AVP, ACTG1, ACTB, PCNP, CYBA, TRPC1, RUNX2, VCAM1, SAA4, VCAN, PRR11, AGER, PTGS1, RASL11B, IGFBP4, ANG,
MMP14, CLCN3, HADHA, NPR3, NR3C2, ACE, ALPL, ELAVL1, SEBOX, ICAM1, SMTN, JAK2, ALPG, NFKBIA, MMP1, ALPP, NOX5, CD36, HADHB, MGP, GJA1, SLC35G5, FBN1, SCARB1, SMAD3,
PDE3A, CDKN1B, PLCG1, SCARB2, P2RY6, CTNNBIP1, VEGFA, PDGFC, COL21A1, LPL, ITPR1, OLR1, MYLK3, STAT3, RPS6KB1, TFPI, IL1A, ZNF266, LPP, RHOBTB1, FHL1, LDLR, FNDC1, BMP2, IL6,
RRAD, DCN, ELANE, CDH13, ATP2B1, CCR2, MSX2, UCN, ANXA5, ADRA1B, PRDM6, CX3CL1, S1PR2, SYK, TRPC3, TNFRSF11B, LPA, TP53, OGT, TIMM44, LARP6, GLB1, CCN2, UTS2, ITPR3,
AEBP1, REN, PDE5A, KCNJ11, VASP, AOC2, HAS2, EDNRB, MAP2K1, ALB, PTPN11, EREG, AGTR1, TNC, TLR4, RGS2, ESR2, TRPC4, IKBKB, RNASEH2A, PSMC2, AHNAK, RYR1, NPTXR, MTOR,
ARHGDIA, GPR68, HIF1A, PTPN3, CXCL8, NDUFB9, RTKN, OSM, FGFR1, PDE4A, MAPK1, CD47, VWF, SLC29A2, GPR79P, ADM, PTH1R, GNAQ, ODC1, SERPINE2, LIPA, SOD3, IRS1, ZHX2, MFAP2,
RGS3, BRINP3, BTG1, F2RL1, DGKA, HAS3, PAK1, MMP3, BGLAP, COL19A1, MYH10, SAR1A, RAP1A, NUDT6, STIM1, PDE4D, NTPCR, CCDC80, THBD, S100A12, BAX, CX3CR1, MBTPS1, PYGB, SPR,
PYGL, NFAT5, CREG1, AOC3, PYGM, CXCR6, EDN3, RAC2, NOTCH4, MMP26, EGFR, PLAT, PRKCA, GSS, STAT1, SLC25A16, LEMD1, AK6, CDKN2B, PPARD, CIB1, SKI, TBK1, YY1, SUCLG2,
NQO1, SMAD7, ABCC8, RPS12, INPP1, CTSA, INSR, FMN1, DUSP1, ADRA1D, GJA4, CNOT7, RGS5, PRKD1, KL, CYP20A1, OIT3, IRAG1, PKN1, NT5E, PLA2G2A, CREB1, ARRB2, SNHG12, ZRANB2,
BRAP, DGKE, APOB, MMP7, CTH, PRDX1, SEC14L2, SLC24A4, CAMK2A, FLT1, NOTCH3, GJA5, NCEH1, GSN, AAMP, SLC29A1, CALCA, APOA1, HYOU1, DGKQ, CYP26B1, NAB2, CMA1, NOS1, PGM5,
LPXN, PARP1, ZNF699, UTRN, NFATC1, ATP11A, UTS2R, TBXAS1, SERPIND1, ORAI2, EIF2AK3, APOA2, RYR3, GAS6, MAP2K3, KDR, AHSG, CD44, CDH5, FHOD1, BTC, ARHGAP35, GPX4, TXN, GSTA3,
FKBP1A, FBLN1, SCPEP1, GSTA4, TIMP3, GSTA2, ARHGEF25, GSTA1, MYBL2, SLC22A3, BANP, SMOC2, SLC24A3, HRAS, PLA2G4A, CAV1, TRAF3, RAP2B, RAB1B, NRP1, NEXN, SMAD2, CSRP2, AXL, ARF3,
RAPGEF3, ARSB, SAA2, CASS4, SELE, NDRG4, GSK3B, IGFBP7, COL1A2, CDC14A, BSG, NPR2, PTGFR, AFAP1, AFAP1L1, AFAP1L2, CTTN, TRPC5, LSM1, JAG1, KCNQ4, SLC9B2, MOSPD3, STIM2, HOXA6,
CRHR2, HOXA4, P4HA1, P4HA2, CRHR1, MAP3K9, XPNPEP3, SELENOT, FANCL, TH, S100A11, PURB, XPNPEP2, SARDH, RBPJ, GRK4, C12orf57, CPA2, UCN3, ZYX, CDX1, SVIL, CRH, MTX1, SUPT20H,
EDN2, CDX4, HEY1, HOXD9, STC2, RHOB, ORAI3, CA4, MYEF2, TACC3, DGKZ, ERP29, USF2, HOXA9, TPM4, MYO1C, CAV2, HSPH1, RALB, SLC36A1, CNGA2, ANGPTL6, RALGDS, IDI1, PNPLA2,
AASDHPPT, PLD2, BCAT1, MS4A1, ATP5PF, C1GALT1C1, GJC1, MMEL1, IFITM3, RANGAP1, ATP2C1, PLOD2, HCN2, S100A6, PPP1R1A, GIT1, BMPER, GNB1, EFEMP2, DRD3, ATF1, CDC42, GRAP2, IGBP1, C19orf48P,
KAT5, SORL1, TRAF2, GRP, ELL, PFKM, GMNN, TRPM4, RB1, CACNA1H, ADRA2B, MMP10, CPM, GRB2, GSTP1, ITGB4, S100A4, PAPPA, NTS, TCF21, NOX3, BLVRA, MME, PRP4K, PDGFD,
FADS1, TLK1, XBP1, STK4, IGLV2-8, MAP4K5, ORAI1, PRKD3, CYSLTR2, BCAR1, PLK4, HNRNPK, GATA6, DROSHA, VDR, DIO1, COASY, CRP, IL33, MCAM, SLC22A1, HRH1, E2F1, CYP24A1, RAMP2,
RAMP1, RIPK4, AKT3, NR4A1, SOCS3, PI3, PTK2B, CDH11, LAMC1, ATF5, MARCKS, GPER1, PDS5B, DRD2, FLOT2, ARAF, CAMKK2, ACD, SCNN1B, HOXA5, IGKV1-17, ITGA2, DBH, MEIS1, IFITM2,
APLP2, ASNS, ABCC3, SCNN1G, ASIC1, ARF1, RPS6, MVP, KCNJ12, SGPL1, UCN2, PTGDR, BCKDHB, P4HTM, AFDN, CACNA1G, CSNK2A1, PLOD1, S100A10, NPB, MFAP5, NPEPPS, HOXA10, AGT, SPEG,
APOD, HTR2C, HEY2, DNM2, RNASEL, MYB, CARD8, SERPINB1, PTPN12, PTH, PRAC1, NAGA, PBX1, ARHGAP1, SRRM1, HAS1, HDAC5, TFPI2, COL9A3, CLCA4, TGFB3, ITGB8, TOB1, THBS2, HSD11B1,
ITGB6, MEOX1, TRPM7, ACTA2, ANXA6, NKX2-5, RFC2, ANXA7, HSPA4, PRKAR1A, KEL, DAD1, PGF, TACR1, COL9A2, PHB1, XPNPEP1, NHERF1, MARK2, TACR3, FGF13, SCN5A, TPM2, ATP6AP2, ITGB7,
PTK2, CLCA2, LAMP2, GPX5
